chromatin insulator sequence binding
Candida dubliniensis CD36, Gene Ontology annotations

Binding to a chromatin insulator sequence, a DNA sequence that prevents enhancer-mediated activation or repression of transcription.

Identifier: GO:0043035
Parent terms: is a chromatin DNA binding
Aspect: molecular function
Evidence codes: IEA electronic annotation

Genes annotated directly: contributes to, IEA (4):
- CD36_10240 (transcription factor TFIIIC subunit)
- CD36_41800 (transcription factor TFIIIC subunit)
- CD36_44210 (transcription factor TFIIIC subunit)
- TFC4 (transcription factor TFIIIC subunit)
